GO term: metanephric S-shaped body morphogenesis
Species: Rattus norvegicus
Database: Gene Ontology annotations
Description: The process in which the metanephric S-shaped body is generated and organized. The metanephric S-shaped body is the successor of the metanephric comma-shaped body that contributes to the morphogenesis of a nephron in the metanephros.
Identifier: GO:0072284
Parent terms: is a S-shaped body morphogenesis; part of metanephric nephron morphogenesis
Aspect: biological process
Evidence codes: IEA electronic annotation; IEP expression pattern; ISO sequence orthology; ISS sequence or structural similarity

Genes annotated directly (4):
- Lhx1 (LIM homeobox 1): involved in, IEP PMID:9496787; IEA; ISO
- Pax8 (paired box 8): involved in, ISO
- Pdgfrb (platelet derived growth factor receptor beta): involved in, IEP PMID:10734101
- Wt1 (WT1 transcription factor): involved in, ISS; ISO
